Disease: mitochondrial complex IV deficiency nuclear type 13
Species: Rattus norvegicus
Database: Alliance of Genome Resources disease annotations
Description: A COX deficiency, infantile mitochondrial myopathy that has material basis in homozygous or compound heterozygous mutation in the COA6 gene on chromosome 1q42.
Identifier: DOID:0080360
Synonyms: CEMCOX4; COA6-RELATED CONDITION; fatal infantile cardioencephalomyopathy due to cytochrome c oxidase (COX) deficiency-4; fatal infantile cardioencephalomyopathy due to cytochrome c oxidase deficiency 4; MC4DN13
Parent terms: is a COX deficiency, infantile mitochondrial myopathy; is a autosomal recessive disease
Evidence codes: IEA electronic annotation

Associated genes (1):
- Coa6 (cytochrome c oxidase assembly factor 6): implicated via orthology, IEA based on COA6 (Hsa)
